TMX3 (Homo sapiens): relations recorded in curated interaction databases

TMX3 interacts with AP1G2 (IntAct/BioGRID) [PMID 28514442, 33961781]; APP (BioGRID) [PMID 21832049]; ATP2A1 (BioGRID) [PMID 34079125]; B3GALT4 (BioGRID) [PMID 33961781]; BABAM2 (IntAct/BioGRID) [PMID 19615732]; BCAP31 (BioGRID) [PMID 34079125, 35271311]; BRD1 (BioGRID) [PMID 31753913]; BRD8 (BioGRID) [PMID 31753913]; C9orf78 (BioGRID) [PMID 35241646]; CALR (IntAct) [PMID 32814053]; CANX (IntAct/BioGRID) [PMID 22045338, 35271311]; CCDC47 (BioGRID) [PMID 35271311]; CCNF (BioGRID) [PMID 36114006]; CFTR (IntAct) [PMID 26618866, 36012204]; CHCHD4 (BioGRID) [PMID 24981860]; CHST5 (BioGRID) [PMID 33961781]; CHST8 (BioGRID) [PMID 33961781]; CLEC2B (BioGRID) [PMID 33961781]; CLPP (BioGRID) [PMID 32628020]; CNR2 (IntAct/BioGRID) [PMID 31616248]; CUL3 (BioGRID) [PMID 35563538]; CYB5B (BioGRID) [PMID 31536960]; DERL1 (BioGRID) [PMID 34079125]; DIABLO (BioGRID) [PMID 35941108]; DLST (IntAct) [PMID 32814053].
TMX3 interacts with DNAJC25 (BioGRID) [PMID 33957083]; DPP4 (BioGRID) [PMID 34709727]; DRG2 (BioGRID) [PMID 33957083]; DUSP22 (BioGRID) [PMID 27432908]; DUSP6 (BioGRID) [PMID 28675297]; DUSP7 (BioGRID) [PMID 28675297]; DUSP9 (BioGRID) [PMID 28675297]; ECEL1 (BioGRID) [PMID 33961781]; EGLN3 (BioGRID) [PMID 26972000]; EHD4 (IntAct/BioGRID) [PMID 30833792]; ELAVL1 (BioGRID) [PMID 19322201]; ELOVL5 (BioGRID) [PMID 34079125]; FBXO6 (BioGRID) [PMID 32409323]; FHL3 (IntAct/BioGRID) [PMID 25416956]; FUT8 (BioGRID) [PMID 33961781]; GJD3 (BioGRID) [PMID 34079125]; HNRNPL (BioGRID) [PMID 28611215]; HS2ST1 (BioGRID) [PMID 33961781]; HSCB (IntAct/BioGRID) [PMID 28380382]; HSD17B11 (BioGRID) [PMID 34079125]; HSD3B7 (BioGRID) [PMID 34079125]; IMMP1L (IntAct/BioGRID) [PMID 31617661]; IMMP2L (IntAct/BioGRID) [PMID 31617661]; LMBR1L (BioGRID) [PMID 31073040]; LMNA (BioGRID) [PMID 32344865].
TMX3 interacts with LPCAT2 (BioGRID) [PMID 33961781]; LRRC59 (BioGRID) [PMID 34079125]; MAP3K15 (BioGRID) [PMID 24981860]; MS4A4A (IntAct/BioGRID) [PMID 30833792]; MTM1 (BioGRID) [PMID 25659891]; NEK7 (IntAct) [PMID 32814053]; NTRK1 (BioGRID) [PMID 25921289]; NUP35 (BioGRID) [PMID 32344865]; OGT (BioGRID) [PMID 32994395]; OTULINL (BioGRID) [PMID 31056421]; P2RX2 (BioGRID) [PMID 33961781]; P2RY6 (IntAct/BioGRID) [PMID 30833792]; PDE2A (BioGRID) [PMID 33087821]; PECAM1 (IntAct) [PMID 32814053]; PLD4 (BioGRID) [PMID 35007762]; PLEKHA4 (BioGRID) [PMID 31091453]; POMK (IntAct/BioGRID) [PMID 32707033]; PRKAG1 (BioGRID) [PMID 31900314]; PRKN (BioGRID) [PMID 35509820]; PRNP (BioGRID) [PMID 36543142]; PTPN18 (BioGRID) [PMID 27432908]; PTPN21 (BioGRID) [PMID 27432908]; RER1 (BioGRID) [PMID 35271311]; RNF170 (BioGRID) [PMID 32614325]; RNF2 (BioGRID) [PMID 24457600].
TMX3 interacts with RNF4 (BioGRID) [PMID 29180619]; RPN2 (BioGRID) [PMID 34079125]; SEC61B (BioGRID) [PMID 32788342, 34079125, 35271311]; SEC62 (BioGRID) [PMID 34079125]; SLC15A3 (IntAct/BioGRID) [PMID 30833792]; SLC16A11 (IntAct) [PMID 28666119]; SLC25A18 (BioGRID) [PMID 33961781]; SLC7A5 (BioGRID) [PMID 24981860]; ST3GAL4 (BioGRID) [PMID 33961781]; ST8SIA3 (BioGRID) [PMID 33961781]; ST8SIA5 (BioGRID) [PMID 33961781]; SYNE3 (BioGRID) [PMID 34079125]; TAF1 (BioGRID) [PMID 31753913]; TCTN2 (IntAct/BioGRID) [PMID 26638075]; TCTN3 (IntAct/BioGRID) [PMID 26638075]; TGOLN2 (BioGRID) [PMID 35696571]; TIFAB (IntAct) [PMID 32101751]; TMED10 (BioGRID) [PMID 35271311]; TMEM106B (BioGRID) [PMID 33545068]; TMEM129 (BioGRID) [PMID 32614325]; TMPRSS11B (BioGRID) [PMID 34709727]; TMPRSS4 (BioGRID) [PMID 34709727]; TMT1A (BioGRID) [PMID 34079125]; TMX1 (IntAct) [PMID 22045338]; TMX2 (IntAct) [PMID 22045338].
TMX3 interacts with TMX4 (IntAct) [PMID 22045338]; TRIM33 (BioGRID) [PMID 31753913]; TRIM66 (BioGRID) [PMID 31753913]; TRIM67 (BioGRID) [PMID 36215168]; UGT1A7 (BioGRID) [PMID 33961781]; UNC93B1 (IntAct/BioGRID) [PMID 30833792]; VAMP5 (IntAct/BioGRID) [PMID 30833792]; VAPA (BioGRID) [PMID 34079125]; ZACN (BioGRID) [PMID 33961781].